positive regulation of endothelial cell chemotaxis to fibroblast growth factor
Sus scrofa, Gene Ontology annotations

Any process that activates or increases the frequency, rate or extent of endothelial cell chemotaxis to fibroblast growth factor.

Identifier: GO:2000546
Parent terms: is a positive regulation of cell chemotaxis to fibroblast growth factor; is a regulation of endothelial cell chemotaxis to fibroblast growth factor; is a positive regulation of endothelial cell chemotaxis
Regulates: positively regulates endothelial cell chemotaxis to fibroblast growth factor
Aspect: biological process
Evidence codes: IEA electronic annotation

Genes annotated directly (2):
- FGF16 (fibroblast growth factor 16): involved in, IEA
- FGF18 (fibroblast growth factor 18): involved in, IEA
